GALK2 (Homo sapiens): relations recorded in curated interaction databases

GALK2 interacts with AHNAK (IntAct/BioGRID) [PMID 28514442]; ASPDH (BioGRID) [PMID 26344197]; CCDC18 (IntAct/BioGRID) [PMID 28514442, 33961781]; CD59 (IntAct/BioGRID) [PMID 28514442, 33961781]; GALE (BioGRID) [PMID 26344197]; GALM (BioGRID) [PMID 26344197]; GNB2 (IntAct/BioGRID) [PMID 28514442]; GNB4 (IntAct/BioGRID) [PMID 28514442, 33961781]; LTA4H (BioGRID) [PMID 26344197]; MEMO1 (BioGRID) [PMID 26344197]; MVD (BioGRID) [PMID 26344197]; PABPC3 (IntAct/BioGRID) [PMID 28514442, 33961781]; PGM1 (BioGRID) [PMID 26344197]; PLS1 (IntAct/BioGRID) [PMID 28514442, 33961781]; POTEF (IntAct/BioGRID) [PMID 28514442, 33961781]; RIGI (BioGRID) [PMID 32513696]; RPN2 (BioGRID) [PMID 36168628]; TRIM67 (BioGRID) [PMID 36215168]; VIRMA (BioGRID) [PMID 29507755].